Gene set: MOGGUVW CENTRAL NERVOUS SYSTEM
Species: Homo sapiens
Database: Enrichr library Cancer Cell Line Encyclopedia
Set type: genes highly expressed in a cancer cell line relative to other lines
Resource: https://portals.broadinstitute.org/ccle/home

Genes (63):
ADGRL4 APCDD1L AXDND1 BMP5 C5orf58 CA9 CCDC102B CCDC152 CCL26 CDH9 CHRDL1 CHRNA9 CNTN1 CPXCR1 CSF1R DGKB DHRS2 DNAH11 DRAXIN ECSCR ENPP1 EPHA6 FOXR2 GABRA3 HAPLN1
HCRTR2 HSPB3 HTR1F HTR2C IL23R KIAA1210 LINC00317 LINC00619 LINC01551 LINC01711 LOC100506247 LOC152225 LRRC15 LRRC17 MAGEB2 MEOX2 MYL1 NAA11 NHERF2 OTOGL PCDH10 PGF PPP4R3C PTPRD RERGL
ROS1 RTL3 SLN SOX18 TAFA2 TBX15 TENM1 TMEFF2 TMPRSS15 TNFRSF9 TXLNB VIPAS39 ZCCHC12
